Organism: Homo sapiens
Source: Probes & Drugs

Targets (13):
- ALDH1A1 (aldehyde dehydrogenase 1 family member A1): biochemical pActivity 6.5
- CHRM1 (cholinergic receptor muscarinic 1): biochemical pActivity 5.28
- CYP1A2 (cytochrome P450 family 1 subfamily A member 2): biochemical pActivity 4.5
- CYP2D6 (cytochrome P450 family 2 subfamily D member 6 (gene/pseudogene)): biochemical pActivity 5.5
- DRD2 (dopamine receptor D2): biochemical pActivity 6.57; cellular pActivity 7.03
- DRD3 (dopamine receptor D3): biochemical pActivity 6.75
- HTR1A (5-hydroxytryptamine receptor 1A): biochemical pActivity 9.44; cellular pActivity 8.15
- HTR1D (5-hydroxytryptamine receptor 1D): biochemical pActivity 6.5
- HTR7 (5-hydroxytryptamine receptor 7): biochemical pActivity 7.7; cellular pActivity 7.32
- LEF: biochemical pActivity 4.9
- LMNA (lamin A/C): biochemical pActivity 8.25
- PMP22 (peripheral myelin protein 22): biochemical pActivity 4.97
- TSHR (thyroid stimulating hormone receptor): biochemical pActivity 4.8

Compound: (R)-(+)-8-Hydroxy-DPAT hydrobromide
